regulation of sprouting angiogenesis
Homo sapiens, Harmonizome dataset GO Biological Process Annotations 2023

Any process that modulates the frequency, rate or extent of sprouting angiogenesis. (Gene Ontology, GO_1903670)

Link: http://amigo.geneontology.org/amigo/term/GO_1903670
Set type: biological process
Association: gene-biological process associations from curated gene annotations
Measurement: association by literature curation

Genes (34):
- BMPER (BMP binding endothelial regulator)
- FGF16 (fibroblast growth factor 16)
- ADAMTS9 (ADAM metallopeptidase with thrombospondin type 1 motif 9)
- FGF2 (fibroblast growth factor 2)
- SEMA6A (semaphorin 6A)
- CEMIP2 (cell migration inducing hyaluronidase 2)
- SYNJ2BP (synaptojanin 2 binding protein)
- E2F2 (E2F transcription factor 2)
- ITGA5 (integrin subunit alpha 5)
- PKM (pyruvate kinase M1/2)
- GARS1 (glycyl-tRNA synthetase 1)
- JAK1 (Janus kinase 1)
- JMJD8 (jumonji domain containing 8)
- THBS1 (thrombospondin 1)
- RHOJ (ras homolog family member J)
- PIK3CB (phosphatidylinositol-4,5-bisphosphate 3-kinase catalytic subunit beta)
- TJP1 (tight junction protein 1)
- PDPK1 (3-phosphoinositide dependent protein kinase 1)
- TNN (tenascin N)
- KLF2 (KLF transcription factor 2)
- GLUL (glutamate-ammonia ligase)
- CEACAM1 (CEA cell adhesion molecule 1)
- PPP1R16B (protein phosphatase 1 regulatory subunit 16B)
- DLL1 (delta like canonical Notch ligand 1)
- ALOX5 (arachidonate 5-lipoxygenase)
- EPN2 (epsin 2)
- FGF1 (fibroblast growth factor 1)
- CREB3L1 (cAMP responsive element binding protein 3 like 1)
- FGF18 (fibroblast growth factor 18)
- S100A1 (S100 calcium binding protein A1)
- KLF4 (KLF transcription factor 4)
- VEGFA (vascular endothelial growth factor A)
- EPN1 (epsin 1)
- FUT1 (fucosyltransferase 1 (H blood group))
